GO term: oxidoreductase activity, acting on a sulfur group of donors, NAD(P) as acceptor
Species: Escherichia coli K-12
Database: Gene Ontology annotations
Description: Catalysis of an oxidation-reduction (redox) reaction in which a sulfur-containing group acts as a hydrogen or electron donor and reduces NAD or NADP.
Identifier: GO:0016668
Synonyms: oxidoreductase activity, acting on NADH or NADPH, disulfide as acceptor; oxidoreductase activity, acting on NADH or NADPH, disulphide as acceptor; oxidoreductase activity, acting on sulphur group of donors, NAD or NADP as acceptor
Parent terms: is a oxidoreductase activity, acting on a sulfur group of donors
Child terms with annotated genes: dihydrolipoyl dehydrogenase (NADH) activity (2); glutathione-disulfide reductase (NADPH) activity (1); sulfite reductase (NADPH) activity (2); protein-disulfide reductase [NAD(P)H] activity (4)
Aspect: molecular function
Evidence codes: IEA electronic annotation

Genes annotated directly: enables, IEA (4):
- ahpF (alkyl hydroperoxide reductase, AhpF component)
- gor (glutathione reductase (NADPH))
- lpd (lipoamide dehydrogenase)
- rclA (cupric reductase RclA)

Further genes annotated to more specific terms (6):
cysI, cysJ, dsbD, sthA, trxB, trxC
